GO term: chromatin organization
Species: Rattus norvegicus
Database: Gene Ontology annotations
Description: The assembly or remodeling of chromatin composed of DNA complexed with histones, other associated proteins, and sometimes RNA.
Identifier: GO:0006325
Synonyms: chromatin organisation; establishment of chromatin architecture; establishment or maintenance of chromatin architecture
Parent terms: is a cellular component organization
Child terms with annotated genes: nucleosome assembly (72); DNA replication-dependent chromatin assembly (10); chromatin remodeling (682); CENP-A containing chromatin assembly (9); sperm DNA condensation (18); heterochromatin organization (170); chromatin looping (6); DNA replication-dependent chromatin disassembly (4); chromosomal DNA methylation maintenance following DNA replication (5); nucleolar chromatin organization (9)
Aspect: biological process
Further genes annotated only to more specific terms: 646
Evidence codes: IBA biological aspect of ancestor; IDA direct assay; IEA electronic annotation; ISO sequence orthology; ISS sequence or structural similarity; TAS traceable author statement

Genes annotated directly (19):
- Dnttip1 (deoxynucleotidyltransferase, terminal, interacting protein 1): involved in, IBA; ISO
- Mos (MOS proto-oncogene, serine/threonine kinase): involved in, ISS (happens during female meiosis II); ISO
- Rnf2 (ring finger protein 2): acts upstream of or within positive effect, ISO
- Cdan1 (codanin 1): acts upstream of or within, ISO | acts upstream of positive effect, ISO
- Cabin1 (calcineurin binding protein 1): involved in, IEA; IBA
- Ring1 (ring finger protein 1): acts upstream of or within positive effect, ISO | involved in, IEA
- Banf1 (barrier to autointegration nuclear assembly factor 1): involved in, ISS; IEA; ISO
- Ezhip (EZH inhibitory protein): acts upstream of or within, ISO | involved in, ISO
- Pwwp3a (PWWP domain containing 3A, DNA repair factor): involved in, ISS; IBA; IEA; ISO
- Atrx (ATRX, chromatin remodeler): involved in, ISS; ISO
- Lrwd1 (leucine-rich repeats and WD repeat domain containing 1): involved in, IBA; IEA; ISO
- Padi4 (peptidyl arginine deiminase 4): involved in, ISS; ISO
- Rtf1 (Rtf1, Paf1/RNA polymerase II complex component, homolog (S. cerevisiae)): involved in, IBA; IEA; ISO
- Hdac7 (histone deacetylase 7): involved in, TAS PMID:12711221
- H2bc1 (H2B clustered histone 1): acts upstream of or within, ISO | involved in, IBA
- Gpx4 (glutathione peroxidase 4): acts upstream of or within, ISO | involved in, ISS
- Snai2 (snail family transcriptional repressor 2): acts upstream of or within positive effect, ISO
- Smarca5 (SNF2 related chromatin remodeling ATPase 5): acts upstream of or within, ISO | involved in, IEA; ISO
- Khps1a (sphk1a antisense transcript): involved in, IDA (part of positive regulation of transcription by RNA polymerase II) PMID:26590717

Genes annotated directly: involved in, IEA (94):
Taf7, Cbx4, Kmt2e, Tp53bp1, Ssty1-ps5, Htatsf1, LOC134486250, Rag2, Asf1b, Taf3, Il6, Brpf1, Fmr1, Uvssa, Meg3, Ino80, Mllt3, Pou5f1, Dpf2, Hat1, LOC134482080, Tonsl, Rad17, RGD1564748, LOC120097510,
Zcwpw2, Spin2a, Cbx8, Morf4l2, Spin4, Stk38, Hira, Phf13, Tnf, LOC134484366, LOC134484061, Phip, Ccdc38, Rpa1, Zmynd8, LOC134486240, Pygo1, Klf12, Msl3, Spin2bl1, Rnf169, LOC103692755, Dek, LOC134486264, Brd1,
Dnajc2, LOC120100784, Ncoa6, Brpf3, Phf20l1, Morc4, Morc3, Trim24, Ncapg2, Mbtd1, Morf4l1, Mtf2, Ercc6, Rhno1, Ncapd3, ENSRNOG00000064787, Cdyl2, Asf1a, Cbx7, Topbp1, Rnf8, LOC134484462, Cxxc1, Taf1, Spin2b,
LOC120099686, Cbx2, Ing2, Pwp1, Msl3l2, Zfp618, Yeats4, LOC134479587, LOC134484320, LOC134486228, Msh6, Brd9, Mdc1, Ttll12, LOC134481126, LOC134486244, Ing1, LOC134486234, Fgf2

Genes annotated directly: involved in, IBA (28):
- H2bl1 (H2B.L histone variant 1)
- LOC120093100 (non-histone chromosomal protein HMG-14-like)
- Hmgn2l2 (high mobility group nucleosomal binding domain 2 like 2)
- Hist1h2bq (histone cluster 1 H2B family member Q)
- Hist1h2bg (histone cluster 1, H2bg)
- Epc1 (enhancer of polycomb 1)
- Hist3h2ba (histone cluster 3, H2ba)
- AABR07053402.1
- LOC120097727 (uncharacterized LOC120097727)
- Ubn2 (ubinuclein 2)
- H3c15 (H3 clustered histone 15)
- H3c13 (H3 clustered histone 13)
- Ing4 (inhibitor of growth family, member 4)
- H2bcl2 (H2B clustered histone like 2)
- Fam50a (family with sequence similarity 50, member A)
- Ing3 (inhibitor of growth family, member 3)
- Hmgn3 (high mobility group nucleosomal binding domain 3)
- Trim28 (tripartite motif-containing 28)
- Hist1h2bo (histone cluster 1 H2B family member O)
- Hmgn2 (high mobility group nucleosomal binding domain 2)
- H2bc6 (H2B clustered histone 6)
- H2bcl1 (H2B clustered histone like 1)
- Epc2l1 (enhancer of polycomb homolog 2 (Drosophila)-like 1)
- Fam50b (family with sequence similarity 50, member B)
- Hmgn2l3 (high mobility group nucleosomal binding domain 2 like 3)
- H2bc4 (H2B clustered histone 4)
- Epc2 (enhancer of polycomb 2)
- Ubn1 (ubinuclein 1)

Genes annotated directly: acts upstream of or within, ISO (30):
Satb1 Zfp462 Fbxo24 Arid1a L3mbtl2 Hmgn1 Bahcc1 H4f3 H1f2 Tada3 Ier3ip1 Setd7 Chd9 Myocd Arid4b H1f4 Sirt2 Tada2a Chd3 Hmga1 Ctcf Baz1b Fbxo30 Zmpste24 Arid4a
Bend2 Hemgn Ube2b Mir208b Bmi1

Genes annotated directly: acts upstream of or within, ISO | involved in, IEA (4):
- Hmgn5 (high mobility group nucleosome binding domain 5)
- Hmgn5b (high mobility group nucleosome binding domain 5B)
- Pcgf2 (polycomb group ring finger 2)
- Suz12 (SUZ12 polycomb repressive complex 2 subunit)

Genes annotated directly: involved in, ISO (15):
Hmgb1 Nucks1 Hdac1 L3mbtl1 Sirt1 Lamc1 Ptma Rela Mideas H1f5 Suv39h2 Zbtb7a Top2a Parp10 Thap7

Genes annotated directly: involved in, IEA; ISO (10):
Ctr9, Dhx9, Ehmt1, Hirip3, Myd88, Nfkbiz, Pcna, Rsf1, Usp36, Zzz3
